# negative regulation of synapse assembly

Organism: Bos taurus
Source: Gene Ontology annotations
Aspect: biological process
Evidence codes: IEA electronic annotation

Any process that stops, prevents, or reduces the frequency, rate or extent of synapse assembly, the aggregation, arrangement and bonding together of a set of components to form a synapse.

Genes annotated directly (2):
- EPHA7 (EPH receptor A7): involved in, IEA
- WNT5A (Wnt family member 5A): involved in, IEA

Further genes annotated to more specific terms (3):
- CBLN1 (cerebellin 1 precursor)
- CLSTN3 (calsyntenin 3)
- PTPN13 (protein tyrosine phosphatase non-receptor type 13)

Identifier: GO:0051964
Synonyms: down regulation of synapse assembly; down-regulation of synapse assembly; downregulation of synapse assembly; negative regulation of synapse biogenesis; negative regulation of synaptogenesis
Parent terms: is a negative regulation of nervous system development; is a regulation of synapse assembly; is a negative regulation of cell junction assembly; is a negative regulation of synapse organization
Regulates: negatively regulates synapse assembly
Child terms with annotated genes: negative regulation of excitatory synapse assembly (2); negative regulation of inhibitory synapse assembly (1)
